adenylosuccinate synthase activity
Bos taurus, Gene Ontology annotations

Catalysis of the reaction: L-aspartate + GTP + IMP = N(6)-(1,2-dicarboxyethyl)-AMP + GDP + 3 H+ + phosphate.

Identifier: GO:0004019
Parent terms: is a ligase activity, forming carbon-nitrogen bonds
Aspect: molecular function
Evidence codes: IBA biological aspect of ancestor; IEA electronic annotation; ISS sequence or structural similarity

Genes annotated directly (2):
- ADSS2 (adenylosuccinate synthase 2): enables, IEA; IBA
- ADSS1 (adenylosuccinate synthase 1): enables, IEA; ISS; IBA
